Set: HP_CHORIORETINAL_SCALLOPED_ATROPHY
Species: Homo sapiens
Database: MSigDB 2026.2.Hs, Human Phenotype Ontology
Description: Chorioretinal scalloped atrophy. Well-defined, pale patches in the fundus. []
Exact source: HP:0001139

Members (8):
- BEST1 (bestrophin 1)
- CHM (CHM Rab escort protein)
- EPHA2 (EPH receptor A2)
- IMPG1 (interphotoreceptor matrix proteoglycan 1)
- IMPG2 (interphotoreceptor matrix proteoglycan 2)
- POU3F4 (POU class 3 homeobox 4)
- PRPH2 (peripherin 2)
- UBE3B (ubiquitin protein ligase E3B)
